# Clotrimazole

Organism: Homo sapiens
Source: Harmonizome dataset DrugBank Drug Targets
Set type: drug
Association: protein-drug associations by manual literature curation
Measurement: association by literature curation

A member of the class of imidazoles that is 1H-imidazole in which the hydrogen attached to a nitrogen is replaced by a monochlorotrityl group. (Chemical Entities of Biological Interest Ontology, CHEBI_3764)

Genes (17):
- CYP11A1 (cytochrome P450 family 11 subfamily A member 1)
- CYP1A2 (cytochrome P450 family 1 subfamily A member 2)
- KCNN4 (potassium calcium-activated channel subfamily N member 4)
- ABCB1 (ATP binding cassette subfamily B member 1)
- CYP2A6 (cytochrome P450 family 2 subfamily A member 6)
- CYP2D6 (cytochrome P450 family 2 subfamily D member 6 (gene/pseudogene))
- ABCC2 (ATP binding cassette subfamily C member 2)
- CYP2C8 (cytochrome P450 family 2 subfamily C member 8)
- CYP3A7 (cytochrome P450 family 3 subfamily A member 7)
- CYP19A1 (cytochrome P450 family 19 subfamily A member 1)
- CYP2C19 (cytochrome P450 family 2 subfamily C member 19)
- CYP2C9 (cytochrome P450 family 2 subfamily C member 9)
- CYP11B1 (cytochrome P450 family 11 subfamily B member 1)
- CYP3A4 (cytochrome P450 family 3 subfamily A member 4)
- CYP2E1 (cytochrome P450 family 2 subfamily E member 1)
- CYP2B6 (cytochrome P450 family 2 subfamily B member 6)
- ABCC3 (ATP binding cassette subfamily C member 3)

Link: http://www.drugbank.ca/drugs/DB00257
